Wolbachia sp.: curated Gene Ontology annotations
Source: UniProt-GOA
Evidence codes: ISA sequence alignment

GTP binding (molecular function, GO:0005525)
- ftsZ (Cell division protein FtsZ): enables, ISA PMID:7689140
